Kinase: MAP2K5 (mitogen-activated protein kinase kinase 5)
Organism: Homo sapiens
Source: KEA3, HIPPIE library
Content: binding partners from HIPPIE

Interacting proteins (63):
AKT1, ARAF, ARNT, ASRGL1, BAD, BECN1, C10orf88, CCND2, CD44, CDC37, CDC42BPB, CDK4, CDK6, CDKN2B, CDKN2C, ENO1, EPHA2, ERBB2, ESRRA, FGFR4, FOS, FZR1, GCH1, GLIS2, GRB2,
GRM1, GSK3B, HGF, HIF1A, HSP90AA1, HSP90AB1, LATS2, LNX2, MAP2K3, MAP2K5, MAP2K6, MAP3K2, MAP3K3, MAPK7, MDM4, MET, MYC, NF2, NXF1, PARD6A, PDGFRA, PRKCI, PRKCZ, RAF1, RPL28,
SIRT3, SQSTM1, STAMBP, STAT3, STK11, TEAD2, TERT, TP53, TRAF7, TSC1, VIM, XRCC6, YWHAZ
